Organism: Homo sapiens
Source: Harmonizome dataset CTD Gene-Disease Associations
Set type: disease
Association: gene-disease associations by manual literature curation
Measurement: association by literature curation

Genes (214):
DDIT3, PPIF, MPO, IL1B, IL6, TNF, CASP3, CYP2C9, IFNG, CYP3A4, PTGS2, BAX, CXCL8, ICAM1, NFKB1, NOS2, SLC22A2, CXCL1, RELA, ALB, CASP8, MAPK3, FASLG, IL4, HSPA1A,
NR3C1, BCL2, HMOX1, CASP9, CAT, FOS, GAST, CYP1A1, IL10, CCND1, ABCB1, MMP9, IL12A, CYP1A2, NFKBIA, CCL2, PCNA, MAPK1, FAS, UGT1A1, PARP1, CALCA, CCN2, AGT, GSK3B,
CYP3A5, CFLAR, DUSP1, VCAM1, ABCC2, PTGS1, CCL3, MYC, JUN, PRL, SERPINE1, EGR1, STAT3, SLC22A1, IL1A, IL2, FDFT1, LDLR, GSTT1, AKT1, EGFR, BNIP3, PPARG, IL18, APAF1,
TGFB1, SELL, NPPA, HSPA5, COL1A1, VEGFA, CDH1, BCL2L1, SNCA, SLC22A3, CYP2B6, UGT1A6, NR1I3, UGT1A3, CYP2E1, S100A4, IL12B, AIFM1, REN, CDKN1A, IGFBP3, ABCA1, SLC22A8, CTH, TNFRSF1A,
SLC22A6, CTNNB1, NGF, HSPA8, ITGA2, IL5, ABCC3, CYP2C19, CASP6, CLU, XDH, FGF21, PTK2, MCL1, CEBPB, ALDH1A1, MAP2K2, RB1, CYCS, TH, GSTP1, TAC1, NR1I2, PPP1R15A, CXCL10,
GCLC, BAK1, EIF4EBP1, PECAM1, BID, NTF3, CRYAB, CAPN2, EGF, SLC22A7, DNMT3B, SLC12A1, HMGCR, LCN2, EDN1, CYP2D6, SAT1, CSF1, MAPK14, CD44, SLC22A9, TIMP2, BUB1B, FOSL1, TNFRSF10B,
HSDL2, HSF1, ATP1A1, CASP1, NOS3, MMP2, ENPP2, MAP4K4, CMBL, BTG1, BHLHE40, FOXO1, NR1H3, UGT1A8, TIMP1, GGT1, ISYNA1, CYP1B1, SLC24A2, PHYH, MMP14, SLC16A1, ASIC3, MKI67, NR4A2,
HRH2, GADD45A, IER5, MMP1, ADRA1D, CDKN1B, CYP2C8, JUNB, CD36, IL1R1, SLC2A2, PRDX2, TOB1, TJP1, APOE, STAT1, SYT7, SELP, PPARD, CES2, SOD1, TP53, FGF2, CASP2, CSNK2A1,
RGS2, PLA2G4A, KCNH2, XIAP, DUSP10, PKM, SLC22A4, CYBA, CYBB, CDK4, CHUK, ECHS1, HIF1A, BCAT1

Gene set: Ulcer
Link: http://ctdbase.org/detail.go?type=disease&acc=MESH:D014456
